Organism: Homo sapiens
Source: Harmonizome dataset KEA Substrates of Kinases
Set type: kinase
Association: substrate-kinase associations from low-throughput or high-throughput phosphoproteomics data
Measurement: association by data aggregation

Genes (5):
ABL1, C9orf78, PTPN1, PRICKLE2, LBR

Gene set: CLK1
CDC-like kinase 1. This gene encodes a member of the CDC2-like (or LAMMER) family of dual specificity protein kinases. In the nucleus, the encoded protein phosphorylates serine/arginine-rich proteins involved in pre-mRNA processing, releasing them into the nucleoplasm. The choice of splice sites during pre-mRNA processing may be regulated by the concentration of transacting factors, including serine/arginine rich proteins. Therefore, the encoded protein may play an indirect role in governing splice site selection. Multiple transcript variants encoding different isoforms have been found for this gene. [provided by RefSeq, Jun 2009] (NCBI Entrez Gene Database, 1195)
Link: http://www.ncbi.nlm.nih.gov/gene/1195
